regulation of actin polymerization or depolymerization
Sus scrofa, Gene Ontology annotations

Any process that modulates the frequency, rate or extent of the assembly or disassembly of actin filaments by the addition or removal of actin monomers from a filament.

Identifier: GO:0008064
Parent terms: is a regulation of actin filament length; is a regulation of actin filament organization
Regulates: regulates actin polymerization or depolymerization
Child terms with annotated genes: regulation of actin filament polymerization (91); regulation of actin filament depolymerization (37)
Aspect: biological process
Evidence codes: IBA biological aspect of ancestor; IEA electronic annotation

Genes annotated directly (4):
- ARHGAP35 (Rho GTPase activating protein 35): involved in, IEA
- BRK1 (BRICK1 subunit of SCAR/WAVE actin nucleating complex): involved in, IBA
- HYAL1 (hyaluronidase 1): involved in, IBA; IEA
- WAS (WASP actin nucleation promoting factor): involved in, IEA

Further genes annotated to more specific terms (99):
- FCHSD1 (FCH and double SH3 domains 1)
- DBNL (drebrin like)
- PRKCE (protein kinase C epsilon)
- HCLS1 (hematopoietic cell-specific Lyn substrate 1)
- BAIAP2L2 (BAR/IMD domain containing adaptor protein 2 like 2)
- CDC42EP3 (CDC42 effector protein 3)
- A0A287AXW5
- FRMD4B (FERM domain containing 4B)
- TMOD3 (tropomodulin 3)
- PLEKHG2 (pleckstrin homology and RhoGEF domain containing G2)
- RSL1D1 (ribosomal L1 domain containing 1)
- LATS1 (large tumor suppressor kinase 1)
- KANK4 (KN motif and ankyrin repeat domains 4)
- BAG4 (BAG cochaperone 4)
- PDXP (pyridoxal phosphatase)
- CTTN (cortactin)
- GBA2 (glucosylceramidase beta 2)
- KANK1 (KN motif and ankyrin repeat domains 1)
- CDC42EP1 (CDC42 effector protein 1)
- SSH1 (slingshot protein phosphatase 1)
- CDC42EP4 (CDC42 effector protein 4)
- CDC42EP5 (CDC42 effector protein 5)
- GSN (gelsolin)
- HIP1R (huntingtin interacting protein 1 related)
- SLIT2 (slit guidance ligand 2)
- CYFIP2 (cytoplasmic FMR1 interacting protein 2)
- NCKAP1 (NCK associated protein 1)
- CCL26 (C-C motif chemokine ligand 26)
- SSH2 (slingshot protein phosphatase 2)
- C1H15orf62 (chromosome 1 C15orf62 homolog)
- FLII (FLII actin remodeling protein)
- CARMIL1 (capping protein regulator and myosin 1 linker 1)
- CYRIB (CYFIP related Rac1 interactor B)
- TWF1 (twinfilin actin binding protein 1)
- CAPZB (capping actin protein of muscle Z-line subunit beta)
- DSTN (destrin, actin depolymerizing factor)
- ADD2 (adducin 2)
- CRACD (capping protein inhibiting regulator of actin dynamics)
- SH3BP1 (SH3 domain binding protein 1)
- LMOD2 (leiomodin 2)
- CFL2 (cofilin 2)
- SPTBN1 (spectrin beta, non-erythrocytic 1)
- CAPG (capping actin protein, gelsolin like)
- RASA1 (RAS p21 protein activator 1)
- NCK2 (NCK adaptor protein 2)
- CSF3 (colony stimulating factor 3)
- ARF6 (ADP ribosylation factor 6)
- FCHSD2 (FCH and double SH3 domains 2)
- PLEKHH2 (pleckstrin homology, MyTH4 and FERM domain containing H2)
- RHOA (ras homolog family member A)
- F2RL1 (F2R like trypsin receptor 1)
- MTPN (myotrophin)
- PFN1 (profilin 1)
- PLEK (pleckstrin)
- VASP (vasodilator stimulated phosphoprotein)
- ARPC5L (actin related protein 2/3 complex subunit 5 like)
- CAPZA3 (capping actin protein of muscle Z-line subunit alpha 3)
- SNX9 (sorting nexin 9)
- VIL1 (villin 1)
- SPTBN2 (spectrin beta, non-erythrocytic 2)
- PTK2B (protein tyrosine kinase 2 beta)
- EPS8 (EGFR pathway substrate 8, signaling adaptor)
- ABITRAM (actin binding transcription modulator)
- CYRIA (CYFIP related Rac1 interactor A)
- SPTB (spectrin beta, erythrocytic)
- TMOD1 (tropomodulin 1)
- ESAM (endothelial cell adhesion molecule)
- CDC42EP2 (CDC42 effector protein 2)
- NCK1 (NCK adaptor protein 1)
- HAX1 (HCLS1 associated protein X-1)
- BAIAP2L1 (BAR/IMD domain containing adaptor protein 2 like 1)
- LIMA1 (LIM domain and actin binding 1)
- ARPC5 (actin related protein 2/3 complex subunit 5)
- FER (FER tyrosine kinase)
- LOC102159063 (profilin-2-like)
- AVIL (advillin)
- CAPZA2 (capping actin protein of muscle Z-line subunit alpha 2)
- SVIL (supervillin)
- KANK3 (KN motif and ankyrin repeat domains 3)
- PFN2 (profilin 2)
- TMOD2 (tropomodulin 2)
- TWF2 (twinfilin actin binding protein 2)
- COTL1 (coactosin like F-actin binding protein 1)
- VILL (villin like)
- EVL (Enah/Vasp-like)
- KANK2 (KN motif and ankyrin repeat domains 2)
- ARHGAP18 (Rho GTPase activating protein 18)
- LMOD1 (leiomodin 1)
- TMOD4 (tropomodulin 4)
- PAK3 (p21 (RAC1) activated kinase 3)
- CAPZA1 (capping actin protein of muscle Z-line subunit alpha 1)
- ADD1 (adducin 1)
- ALOX15 (arachidonate 15-lipoxygenase)
- CYFIP1 (cytoplasmic FMR1 interacting protein 1)
- ARHGAP28 (Rho GTPase activating protein 28)
- CCL11 (chemokine (C-C motif) ligand 11)
- ARFGEF1 (ADP ribosylation factor guanine nucleotide exchange factor 1)
- SSH3 (slingshot protein phosphatase 3)
- SCIN (scinderin)
